reticulophagy
Dictyostelium discoideum, Gene Ontology annotations

The selective autohagy process in which parts of the endoplasmic reticulum are loaded into autophagosomes, delivered to the vacuole, and degraded in response to changing cellular conditions.

Identifier: GO:0061709
Synonyms: autophagy of the endoplasmic reticulum; autophagy of the ER; endoplasmic reticulum autophagy; ER autophagy; ER-phagy
Parent terms: is a macroautophagy
Aspect: biological process
Evidence codes: IBA biological aspect of ancestor

Genes annotated directly: involved in, IBA (9):
atg1, atg9, DDB_G0271538, DDB_G0277419, DDB_G0282057, DDB_G0283667, DDB_G0285767, ufc1, ufm1
